Thiel-Behnke corneal dystrophy
Xenopus laevis, Alliance of Genome Resources disease annotations

An epithelial-stromal TGFBI dystrophy that is characterized by recurrent erosions and honeycomb-shaped opacification located in the cornea, proteinaceous deposits in the anterior stroma and subepithelium, and progressive early vision loss, and has material basis in autosomal dominant inheritance of heterozygous mutation of transforming growth factor beta-induced gene located in chromosome 5q31.1, which encodes keratoepithelin. Abnormalities lead to increased protein deposition and disruption especially of Bowman's membrane of the cornea.

Identifier: DOID:0060455
Synonyms: anterior limiting membrane dystrophy type II; CDB2; CDTB; corneal dystrophy honeycomb-shaped; corneal dystrophy of Bowman layer, type II; corneal dystrophy of the Bowman layer, type 2
Parent terms: is a autosomal dominant disease; is a epithelial-stromal TGFBI dystrophy
Evidence codes: IEA electronic annotation

Associated genes (2):
- tgfbi.S (transforming growth factor beta induced S homeolog): implicated via orthology, IEA based on TGFBI (Hsa)
- tgfbi.L (transforming growth factor beta induced L homeolog): implicated via orthology, IEA based on TGFBI (Hsa)
